Phenotype: spermatogenic cyst
Species: Danio rerio
Database: ZFIN single-gene phenotypes, by affected structure or process
Description: Structure in the testis formed by cytoplasmic projections of one or two Sertoli cells that surround a single spermatogonium.  Sperm production occurs with in the cyst and the spermatogonium divides to generate approximately 1300 mature sperm.  A given Sertoli cell is in contact with only one germ cell clone.
Identifier: ZFA:0005882
Parent terms: is a anatomical entity; is a portion of tissue; part of testis
Child terms with annotated genes: spermatogonium (18); Sertoli cell (10)
Aspect: zebrafish anatomy

Genes whose perturbation gives this phenotype (6):
- ar (androgen receptor): (decreased size) ar<ihb1225/ihb1225> (AB) ZDB-PUB-180601-5
- blm (BLM RecQ like helicase): (apoptotic process increased process quality) blm<elu10/elu10> (AB) ZDB-PUB-220420-2; (meiotic cell cycle decreased process quality) blm<elu10/elu10> (AB) ZDB-PUB-220420-2; (spatial pattern) blm<elu10/elu10> (AB) ZDB-PUB-220420-2; 1 more
- ctns (cystinosin, lysosomal cystine transporter): (increased accumulation sperm) ctns<sa14661/sa14661> (AB) ZDB-PUB-210911-11
- cyp11a1.2 (cytochrome P450 family 11 subfamily A member 1, tandem duplicate 2): (decreased area) cyp11a1.2<ihb317/ihb317> (AB) ZDB-PUB-211222-9
- esr2b (estrogen receptor 2b): (decreased amount) esr2b<sa77/sa77> ZDB-PUB-150703-16
- prmt5 (protein arginine methyltransferase 5): (absent) prmt5<ihb1994/ihb1994> (AB) ZDB-PUB-190920-3

Further genes annotated to more specific terms (19):
amh cdk1 cdk21 dmrt1 dnaaf1 fgf24 foxp3a gsdf igf3 imo insl3 mlh1 nr5a1a parn rbm46 tdrd12 unm_t30421 unm_zf3095 vip
